HIF1A (hypoxia inducible factor 1 subunit alpha) (part 1 of 2)
Homo sapiens, TFLink, small-scale evidence

Targets (146):
- ABCB1 (ATP binding cassette subfamily B member 1): chromatin immunoprecipitation assay, inferred by curator [GTRD, TFactS_via_DoRothea, TRED, TRRUST]; PMID 12067980, 22761861, 27924024, 17202159, 29087512, 17452336
- ACE (angiotensin I converting enzyme): chromatin immunoprecipitation assay, inferred by curator [GTRD, ReMap, TRRUST]; PMID 29087512, 29126285, 27924024, 19592460
- ACE2 (angiotensin converting enzyme 2): chromatin immunoprecipitation assay, inferred by curator [GTRD, ReMap, TRRUST]; PMID 29087512, 29126285, 27924024, 19592460
- ADM (adrenomedullin): chromatin immunoprecipitation assay, inferred by curator [GTRD, ReMap, TFactS_via_DoRothea, TRED]; PMID 29126285, 10847587, 22761861, 27924024, 17202159
- AGTR1 (angiotensin II receptor type 1): chromatin immunoprecipitation assay, inferred by curator [GTRD, TRRUST]; PMID 29087512, 27924024, 15718424
- ALAS2 (5'-aminolevulinate synthase 2): chromatin immunoprecipitation assay, inferred by curator [HTRI, TRED, TRRUST]; PMID 21207956, 17202159, 29087512, 22900683
- ALDOA (aldolase, fructose-bisphosphate A): chromatin immunoprecipitation array, chromatin immunoprecipitation assay, inferred by curator [GTRD, HTRI, KEGG_via_DoRothEA, ORegAnno, PAZAR, ReMap, TFactS_via_DoRothea, TRED, TRRUST]; PMID 19828020, 29126285, 8089148, 8955077, 27899662, 26578589 and 6 more
- ALOX5AP (arachidonate 5-lipoxygenase activating protein): chromatin immunoprecipitation assay, inferred by curator [GTRD, ReMap, TRRUST]; PMID 20448047, 29087512, 29126285, 27924024
- AMH (anti-Mullerian hormone): chromatin immunoprecipitation assay, inferred by curator [ReMap, TRRUST]; PMID 29087512, 29126285, 20727156
- ANKRD37 (ankyrin repeat domain 37): chromatin immunoprecipitation array, chromatin immunoprecipitation assay, inferred by curator [GTRD, HTRI, IntAct_via_DoRothEA, ORegAnno, PAZAR, ReMap]; PMID 19828020, 29126285, 24234451, 26578589, 18971253, 27924024 and 2 more
- APEX1 (apurinic/apyrimidinic endodeoxyribonuclease 1): chromatin immunoprecipitation assay, inferred by curator [GTRD, ReMap, TRRUST]; PMID 19524065, 29087512, 29126285, 27924024
- APH1A (aph-1A gamma-secretase subunit): chromatin immunoprecipitation assay, inferred by curator [GTRD, TFactS_via_DoRothea]; PMID 22761861, 27924024, 16645044
- AR (androgen receptor): chromatin immunoprecipitation assay, inferred by curator [GTRD, ReMap, TRRUST]; PMID 29126285, 27924024, 17426252, 29087512, 21056661
- ARNT (aryl hydrocarbon receptor nuclear translocator): chromatin immunoprecipitation assay, inferred by curator [GTRD, ReMap, TRRUST]; PMID 29126285, 14764593, 12239177, 27924024, 29087512
- ARNT2 (aryl hydrocarbon receptor nuclear translocator 2): chromatin immunoprecipitation assay, inferred by curator [GTRD, ReMap, TRRUST]; PMID 29087512, 12239177, 29126285, 27924024
- ASS1 (argininosuccinate synthase 1): chromatin immunoprecipitation assay, inferred by curator [GTRD, ReMap, TRRUST]; PMID 19934275, 29087512, 29126285, 27924024
- B4GALT1 (beta-1,4-galactosyltransferase 1): chromatin immunoprecipitation assay, inferred by curator [GTRD, ReMap, TRED]; PMID 29126285, 27924024, 17202159
- BAX (BCL2 associated X, apoptosis regulator): chromatin immunoprecipitation assay, inferred by curator [GTRD, ReMap, TRED, TRRUST]; PMID 29126285, 15706354, 27924024, 17202159, 29087512
- BHLHE40 (basic helix-loop-helix family member e40): chromatin immunoprecipitation array, chromatin immunoprecipitation assay, inferred by curator [FANTOM4_via_DoRothEA, GTRD, HTRI, ORegAnno, PAZAR, ReMap, TRED]; PMID 12354771, 19828020, 29126285, 26578589, 20211142, 18971253 and 3 more
- BHLHE41 (basic helix-loop-helix family member e41): chromatin immunoprecipitation array, chromatin immunoprecipitation assay, inferred by curator [FANTOM4_via_DoRothEA, GTRD, HTRI, ORegAnno, PAZAR, ReMap, TRED]; PMID 12354771, 19828020, 29126285, 26578589, 20211142, 18971253 and 3 more
- BID (BH3 interacting domain death agonist): chromatin immunoprecipitation assay, inferred by curator [GTRD, TRRUST]; PMID 15024076, 29087512, 27924024
- BNIP3 (BCL2 interacting protein 3): chromatin immunoprecipitation assay, inferred by curator [GTRD, ORegAnno, PAZAR, ReMap, TFactS_via_DoRothea, TRED, TRRUST]; PMID 29126285, 26578589, 22761861, 18971253, 17513511, 27924024 and 4 more
- CA9 (carbonic anhydrase 9): chromatin immunoprecipitation array, chromatin immunoprecipitation assay, inferred by curator [GTRD, HTRI, ORegAnno, PAZAR, ReMap, TRED, TRRUST]; PMID 19828020, 29126285, 19154183, 17486380, 26578589, 12171890 and 6 more
- CCL16 (C-C motif chemokine ligand 16): inferred by curator [TRED]; PMID 17202159
- CCN2 (cellular communication network factor 2): chromatin immunoprecipitation assay, inferred by curator [GTRD, ReMap, TRRUST]; PMID 17034590, 29087512, 29126285, 27924024
- CCND1 (cyclin D1): chromatin immunoprecipitation assay, inferred by curator [GTRD, ReMap, TRED, TRRUST]; PMID 29126285, 20179204, 27924024, 17202159, 29087512
- CCR7 (C-C motif chemokine receptor 7): inferred by curator [TRRUST]; PMID 19305150, 29087512, 17178876
- CDH1 (cadherin 1): chromatin immunoprecipitation assay, inferred by curator [GTRD, ReMap, TRRUST]; PMID 29087512, 22295844, 29126285, 27924024
- CDH13 (cadherin 13): inferred by curator [ORegAnno, PAZAR, TRED]; PMID 17202159, 18971253, 26578589
- CDKN1A (cyclin dependent kinase inhibitor 1A): chromatin immunoprecipitation assay, inferred by curator [GTRD, ReMap, TRED]; PMID 29126285, 27924024, 17202159
- CDKN1B (cyclin dependent kinase inhibitor 1B): chromatin immunoprecipitation assay, inferred by curator [GTRD, ReMap, TRED]; PMID 29126285, 27924024, 17202159
- CEACAM5 (CEA cell adhesion molecule 5): chromatin immunoprecipitation assay, inferred by curator [HTRI, ReMap]; PMID 17657737, 29126285, 22900683
- CREBBP (CREB binding lysine acetyltransferase): chromatin immunoprecipitation assay, inferred by curator [GTRD, ReMap, TRED]; PMID 29126285, 27924024, 17202159
- CXCL12 (C-X-C motif chemokine ligand 12): chromatin immunoprecipitation assay, inferred by curator [GTRD, ReMap, TRED, TRRUST]; PMID 29126285, 27924024, 17202159, 29087512, 12384916
- CXCR4 (C-X-C motif chemokine receptor 4): chromatin immunoprecipitation assay, inferred by curator [GTRD, ORegAnno, PAZAR, ReMap, TRRUST]; PMID 29126285, 19212630, 26578589, 17075581, 18971253, 27924024 and 1 more
- CYP2B6 (cytochrome P450 family 2 subfamily B member 6): chromatin immunoprecipitation assay, inferred by curator [GTRD, TRED]; PMID 27924024, 17202159
- DDIT4L (DNA damage inducible transcript 4 like): inferred by curator [TRED]; PMID 17202159
- DLL4 (delta like canonical Notch ligand 4): chromatin immunoprecipitation assay, inferred by curator [GTRD, ReMap, TFactS_via_DoRothea]; PMID 22761861, 16204037, 29126285, 27924024
- E2F3 (E2F transcription factor 3): chromatin immunoprecipitation assay, inferred by curator [GTRD, ReMap, TRRUST]; PMID 29126285, 29087512, 20308562, 27924024
- EDN1 (endothelin 1): chromatin immunoprecipitation assay, inferred by curator [GTRD, KEGG_via_DoRothEA, ReMap, TRED, TRRUST]; PMID 29126285, 27899662, 19783678, 27924024, 17202159, 29087512
- EDN2 (endothelin 2): chromatin immunoprecipitation assay, inferred by curator [GTRD, ReMap, TRED]; PMID 29126285, 27924024, 17202159
- EDNRB (endothelin receptor type B): inferred by curator [TRRUST]; PMID 29087512, 19783678
- EGLN1 (egl-9 family hypoxia inducible factor 1): chromatin immunoprecipitation assay, inferred by curator [GTRD, ORegAnno, PAZAR, TRED, TRRUST]; PMID 22075993, 26578589, 12839937, 18971253, 27924024, 17202159 and 1 more
- EGLN3 (egl-9 family hypoxia inducible factor 3): chromatin immunoprecipitation array, chromatin immunoprecipitation assay, inferred by curator [GTRD, HTRI, ORegAnno, PAZAR, ReMap, TRED, TRRUST]; PMID 19828020, 29126285, 26578589, 15156561, 18971253, 27924024 and 3 more
- ENO1 (enolase 1): chromatin immunoprecipitation array, chromatin immunoprecipitation assay, inferred by curator [GTRD, HTRI, KEGG_via_DoRothEA, ORegAnno, PAZAR, ReMap, TFactS_via_DoRothea, TRED, TRRUST]; PMID 19828020, 29126285, 27899662, 8955077, 26578589, 22761861 and 5 more
- EP300 (EP300 lysine acetyltransferase): chromatin immunoprecipitation assay, inferred by curator [GTRD, ReMap, TRED]; PMID 29126285, 27924024, 17202159
- EPO (erythropoietin): chromatin immunoprecipitation assay, inferred by curator [KEGG_via_DoRothEA, ORegAnno, PAZAR, ReMap, TRED, TRRUST]; PMID 29126285, 8089148, 27899662, 26578589, 18971253, 8663540 and 3 more
- EPX (eosinophil peroxidase): chromatin immunoprecipitation assay, inferred by curator [ReMap, TRED, TRRUST]; PMID 29126285, 8089148, 8663540, 16281953, 17202159, 29087512
- ERCC2 (ERCC excision repair 2, TFIIH core complex helicase subunit): chromatin immunoprecipitation assay, inferred by curator [GTRD, ReMap, TRRUST]; PMID 19934262, 29087512, 29126285, 27924024
- ERRFI1 (ERBB receptor feedback inhibitor 1): chromatin immunoprecipitation assay, inferred by curator [GTRD, ORegAnno, PAZAR, ReMap, TRED]; PMID 29126285, 26578589, 18971253, 27924024, 17202159
- ESR1 (estrogen receptor 1): chromatin immunoprecipitation assay, inferred by curator [GTRD, TRED]; PMID 27924024, 17202159
- F3 (coagulation factor III, tissue factor): chromatin immunoprecipitation assay, inferred by curator [GTRD, ReMap, TRED]; PMID 29126285, 27924024, 17202159
- FAM162A (family with sequence similarity 162 member A): chromatin immunoprecipitation array, chromatin immunoprecipitation assay, inferred by curator [GTRD, HTRI, ORegAnno, PAZAR, ReMap, TRED, TRRUST]; PMID 19828020, 29126285, 26578589, 15082785, 18971253, 27924024 and 3 more
- FGF2 (fibroblast growth factor 2): inferred by curator [TRRUST]; PMID 19492421, 29087512
- FLT1 (fms related receptor tyrosine kinase 1): chromatin immunoprecipitation assay, inferred by curator [GTRD, ReMap, TRED]; PMID 29126285, 27924024, 17202159
- FZR1 (fizzy and cell division cycle 20 related 1): chromatin immunoprecipitation assay, inferred by curator [GTRD, ReMap, TRRUST]; PMID 29087512, 22295844, 29126285, 27924024
- GAPDH (glyceraldehyde-3-phosphate dehydrogenase): chromatin immunoprecipitation array, chromatin immunoprecipitation assay, inferred by curator [GTRD, HTRI, KEGG_via_DoRothEA, ORegAnno, PAZAR, ReMap, TFactS_via_DoRothea, TRED, TRRUST]; PMID 19828020, 29126285, 27899662, 26578589, 22761861, 18971253 and 5 more
- GBE1 (1,4-alpha-glucan branching enzyme 1): chromatin immunoprecipitation array, chromatin immunoprecipitation assay, inferred by curator [GTRD, HTRI, ORegAnno, PAZAR, TRED]; PMID 19828020, 26578589, 18971253, 27924024, 17202159, 22900683
- GCK (glucokinase): inferred by curator [TRED, TRRUST]; PMID 17202159, 14612449, 29087512
- GPX3 (glutathione peroxidase 3): chromatin immunoprecipitation assay, inferred by curator [GTRD, ReMap, TRED]; PMID 29126285, 27924024, 17202159
- HBEGF (heparin binding EGF like growth factor): chromatin immunoprecipitation assay, inferred by curator [GTRD, ReMap, TRRUST]; PMID 29087512, 22641673, 29126285, 27924024
- HIF1A (hypoxia inducible factor 1 subunit alpha): chromatin immunoprecipitation assay, inferred by curator [GTRD, ReMap, TRRUST]; PMID 29087512, 29126285, 27924024, 14744852
- HK1 (hexokinase 1): chromatin immunoprecipitation assay, inferred by curator [GTRD, TRED]; PMID 27924024, 17202159
- HK2 (hexokinase 2): chromatin immunoprecipitation array, chromatin immunoprecipitation assay, inferred by curator [GTRD, HTRI, ReMap, TRED]; PMID 19828020, 29126285, 27924024, 17202159, 22900683
- HMOX1 (heme oxygenase 1): chromatin immunoprecipitation array, chromatin immunoprecipitation assay, inferred by curator [GTRD, HTRI, TRED]; PMID 17202159, 27924024, 19828020, 22900683
- HOOK1 (hook microtubule tethering protein 1): chromatin immunoprecipitation assay, inferred by curator [GTRD, ReMap, TRED]; PMID 29126285, 27924024, 17202159
- HOOK2 (hook microtubule tethering protein 2): chromatin immunoprecipitation array, chromatin immunoprecipitation assay, inferred by curator [GTRD, HTRI, ReMap, TRED]; PMID 19828020, 29126285, 27924024, 17202159, 22900683
- HSP90B1 (heat shock protein 90 beta family member 1): chromatin immunoprecipitation array, chromatin immunoprecipitation assay, inferred by curator [GTRD, HTRI, ORegAnno, PAZAR, ReMap, TFactS_via_DoRothea]; PMID 19828020, 29126285, 15620698, 26578589, 22761861, 18971253 and 2 more
- ID2 (inhibitor of DNA binding 2): chromatin immunoprecipitation assay, inferred by curator [FANTOM4_via_DoRothEA, GTRD, ORegAnno, PAZAR, ReMap, TFactS_via_DoRothea, TRED]; PMID 29126285, 15252039, 26578589, 20211142, 22761861, 18971253 and 3 more
- IGFBP1 (insulin like growth factor binding protein 1): inferred by curator [TRED]; PMID 17202159
- ITGB2 (integrin subunit beta 2): chromatin immunoprecipitation assay, inferred by curator [GTRD, TFactS_via_DoRothea, TRED, TRRUST]; PMID 15235127, 22761861, 27924024, 17202159, 29087512
- KCNA4 (potassium voltage-gated channel subfamily A member 4): chromatin immunoprecipitation assay, inferred by curator [GTRD, ReMap, TRED]; PMID 29126285, 27924024, 17202159
- KCNA5 (potassium voltage-gated channel subfamily A member 5): inferred by curator [TRED]; PMID 17202159
- KDR (kinase insert domain receptor): chromatin immunoprecipitation assay, inferred by curator [GTRD, ReMap, TRED]; PMID 29126285, 27924024, 17202159
- KIF2A (kinesin family member 2A): chromatin immunoprecipitation assay, inferred by curator [GTRD, ReMap, TRED]; PMID 29126285, 27924024, 17202159
- KLHL20 (kelch like family member 20): chromatin immunoprecipitation assay, inferred by curator [GTRD, IntAct_via_DoRothEA, ReMap]; PMID 29126285, 21840486, 27924024, 24234451
